SNX6 (Homo sapiens): relations recorded in MSigDB transcription factor motif sets

SNX6 has its expression controlled by MYB; NKX2-1; PDX1; PITX2.